Gene list: alar part of terminal hypothalamus
Species: Mus musculus (genes given as human orthologs)
Database: Harmonizome dataset Allen Brain Atlas Adult Mouse Brain Tissue Gene Expression Profiles
Set type: tissue
Association: gene-tissue associations by differential expression of gene across tissues
Measurement: gene expression by in situ hybridization

High expression (538):
CEACAM1, CCDC178, LY86, GPATCH2, HAUS4, LTF, WDR62, CCT6B, KANSL1, N4BP2L1, SLC29A3, AGA, SLC5A2, KRT8, HNRNPD, TLR6, IFRD2, AVP, DCXR, DDX19B, SLC22A12, UMOD, SPATA9, SDSL, CAMP,
PRRC2B, UBE2T, SDCBP2, EXOSC7, CNOT10, CWC15, ITGB6, BRD3, COG2, IFFO2, CMTM7, DAAM1, SET, PKD1L1, CAMSAP1, FAIM2, ZNF8, GOLGA5, AMACR, TES, CD320, ODAD4, RFTN1, CLN3, PLPP2,
GDF2, ERN1, DDX39B, AGPAT5, SCARA5, SLC51A, ILF3, ZSCAN10, NAPRT, G6PC1, ALKBH8, CDX1, MCM4, WBP4, POLR2C, NFKBID, SSH3, SPINT1, COQ4, RMI1, CHIA, SYNGR3, IFNAR1, TMEM248, SLC25A32,
TMEM219, IFITM3, CHD1, DPAGT1, PLSCR1, BHLHA15, CXCL13, CD5, PARD6G, ZNF598, HNF4A, EGFL7, BCL2L14, DEPP1, E2F1, CEP63, GSTP1, ADAMTS1, FAM78A, ISLR, ARMCX3, CENPM, ALDH1L2, MPG, SPINK5,
IFIT1B, VASH2, POLDIP3, IGF2BP1, CSPG5, INSL5, LRRC45, NR5A1, BLOC1S3, C9orf152, TDRD3, SERPINA1, SLC44A4, TNFRSF17, MACROD1, CIAO3, TBL3, VPS11, TRIM50, NSUN2, NATD1, POLE3, RIOK2, PCDHB2, GPR17,
SH3YL1, SLC67A1, MED7, TARS1, HSD3B2, UPP2, IRF7, UHRF1, CLDN6, KDM8, PECR, TSPAN10, IAPP, FCGR2A, MANSC1, QRFP, INTS9, CCNB1, PRPSAP1, UQCRC2, LRRC40, MGAT1, ACTBL2, FBXL4, MFAP2,
SLC22A24, NUP58, GTF2H1, EXOC6, GBP4, FZD6, PSMB8, RNPC3, CYP26A1, REG1A, ADAM28, TMEM190, MOGAT2, PIK3C2A, DNAJC11, ALPG, NSMCE1, SLC4A1, QPCT, CLDN22, LMBR1, C1GALT1, CPA1, NDN, COQ8B,
METTL22, CD99L2, TMEM128, RPAP2, RPN2, MBL2, PAN3, FEZF1, IL4, SMPD2, IFNE, RBBP6, UFSP1, BTG3, ANKMY2, FAM47A, CUL7, REEP6, SFT2D2, GRAMD1A, TMBIM6, DEGS2, CD226, CTSS, OR56A4,
AQP7, NGRN, AKR1B10, TUBG2, CRIP1, SASS6, SLC15A2, BSPRY, AMHR2, AHCY, MARVELD3, ATP1B1, RHEBL1, RETN, CAV3, FMO1, RBBP8, MAGT1, BCL2L10, OXT, PARP9, PCSK1, EAF2, ZCCHC9, SAMSN1,
RAB17, FBXO10, GNMT, MASP2, USB1, VMO1, CCN4, CD38, MIS12, GMDS, RPA3, GARRE1, ACP2, RALGPS2, KDF1, MTERF1, SLC38A11, EPPIN-WFDC6, ZPR1, CCNB3, MYL6B, DCAF12L2, SULT1C3, VTI1B, ADAT1,
NAB2, MTMR10, SVBP, ERP44, IDO2, DPH6, AIMP2, PLEKHF1, NADSYN1, AP4M1, MTIF2, NXPE2, DCPH1, RABL3, DCBLD1, APLF, DCAF17, RPS7, MAPKAP1, CDK20, ATG10, GIN1, SLC47A1, VWA1, SFPQ,
COL9A2, DPPA4, CHST3, USP11, CAAP1, LAIR1, OTP, AADAC, P3H3, TUBAL3, PRKD3, PRKCSH, ITGAL, SKIC3, ARL2BP, SMIM3, WDHD1, PAFAH2, JMJD8, LMCD1, BIK, ARL6, RARS1, LYSET, IRF1,
LYRM2, SCP2, ZCRB1, DHRS7C, RPS21, MUC13, UCKL1, LGALS4, ASPN, PNPLA2, ARHGAP36, IKZF1, CARF, GTF3C5, RCAN1, ISCA1, RPS25, ZDHHC20, PPP4C, MARCKSL1, JAG1, SLC25A38, LUM, NPC2, HTR3B,
MLANA, C2, TMEM38B, BMP15, ZNF346, RANGAP1, RPS15, UNG, DPEP1, PUSL1, P2RX2, SECTM1, ART4, LGALS2, P3H4, USP21, DIO2, SERPINE1, PARP8, TMEM9, GNB2, DNASE2, SELL, ADH7, SLC24A1,
CCDC77, ARR3, LMTK3, GGT1, MTTP, CASTOR1, TEAD2, PFKL, STYXL1, FTCD, TASP1, NOL3, C1QC, DERA, CRIPTO, TRMT2A, CELSR3, C14orf119, LAD1, IL17B, GSTA3, CD5L, EMP3, ENOX1, DCDC2,
ABCG2, NGB, RHBDD2, RBP4, ERP29, MAGEB16, PMCH, PDIA2, RPP21, RCC1, RPL10, ZBP1, ZNF354A, LCK, EIF3I, GPS1, GALNT1, TRH, ATP13A4, SH3PXD2B, SNRNP70, H2BC10, MATN4, HOOK2, CPLANE1,
EFNA2, SLC5A11, SPZ1, FBXO8, ITGB7, RIPPLY3, NIPSNAP3A, CBX2, SLAMF9, TXNDC5, THBS2, PEG10, CD8B, MFNG, RPL17, AFF4, ITIH1, SLC33A2, MMACHC, HEMGN, KAZN, KMT5C, TRPT1, STK11IP, GNL3L,
F2, ARG1, TMEM101, SYNGR2, PIK3R4, ICAM4, APPBP2, LMBR1L, RRP12, CDKN2C, THAP4, IFI35, CCRL2, KRCC1, TXNDC11, GNAT2, TMEM176A, ANGEL2, MATN1, KPRP, SULT1B1, RNASE4, RBMX2, CBX5, HORMAD2,
LEO1, UCP2, PELI2, ZFP42, IGBP1, FAM53A, EARS2, RNF40, HAP1, MMRN1, PLA2G10, SDC4, DPYD, LRRC42, TRARG1, CLCA2, CCDC78, MMP9, CD96, DPM3, KCNE4, RGS1, ZHX1, TRIB3, MYL12B,
EPX, ARRDC1, PEX3, SH3TC2, GPR85, TAP1, MLC1, GALK1, CMTM8, TMEM209, RPL11, FGG, LUC7L, MPO, ANXA13, BBOX1, CYP4A22, CDC20, FXYD6, JADE1, ITIH3, DUOXA1, RIOK1, NUPR1, RAB27A,
APOBEC3B, FCRL1, CFAP418, GRAP2, ACCS, CIRBP, EPB41L5, HSD17B13, KRT14, CMTR1, LRIG1, VGF, CHD4, F3, TCERG1L, RAD51AP1, ALDH18A1, CFAP77, CINP, GCA, KMO, RGMB, BLCAP, ADH1C, TTLL3,
HSD3B1, F2RL1, ATP7B, NXF1, PARP10, SSH1, TMEM234, TWSG1, PSAP, ACOXL, STAT5B, VCPKMT, HCK

Low expression (671):
FUT2, VAX2, TBX20, SLC12A4, LARP4, PTK7, PLCXD3, TAF1B, CEP43, NYAP2, JRKL, PRORP, SELENOI, PABPC5, PIH1D1, PAK5, ZNF212, KSR1, NMRK2, GRIK4, ZFP62, CCDC27, PLGRKT, NAPG, ZNF382,
FYTTD1, LBR, ING3, WDR17, LRRC52, OTOP2, MED24, MIEF1, BNIP1, NDC80, MARK1, ZC3H7B, SLCO5A1, IL12A, MKKS, NLN, FAM185A, PCDHGA2, TSPYL5, GNAL, JAK1, ARL14EP, SCUBE1, CXCR5, COG6,
OR8D4, HDAC9, RASA2, INSC, AOPEP, HPGD, EEF1AKMT1, ZNF18, SMC1A, INHBB, SLC25A40, NAF1, COMMD9, EBAG9, OGDHL, CRYGB, RPS6KA3, ATG12, ST6GALNAC2, MIPOL1, BRD9, RABEP1, IGFN1, NPAT, FEN1,
PEX11G, BUD13, SLC37A2, MTRF1L, MAPK13, TENT4B, RAB11FIP5, ATG16L1, RIMS4, ABT1, GRIN2A, RWDD1, PGS1, GPR158, AKR1C3, RALGAPA2, SLC6A14, PTER, RRAS2, YPEL4, CD72, IRAG2, SGPL1, SNX29, EIF3J,
OSGEPL1, HILPDA, RNF216, LRRTM3, ACADM, SPX, SMOC2, SUN3, XPO4, RNF166, IQCJ, TG, POLR2J, ABO, AGTPBP1, OR2B11, HNRNPUL2, ZBBX, CRTAM, ASAP1, MTHFD2L, GRIN2D, ACSL4, ATP6V1G1, CNEP1R1,
RAB3IP, GTPBP1, AARD, MFAP3L, KPNA2, ARHGAP42, HECTD1, LAMA3, GSPT1, QPRT, MGAT3, TPRG1, TRAPPC11, C6orf47, KRT16, DDX54, KRT35, P2RX4, LOC100132146, ZNHIT2, EFR3A, APOO, SLC7A8, WDTC1, EXOC4,
PNLIPRP1, NIT1, GRB14, FIBCD1, PIGO, PFN1, SMAD1, DVL3, TMEM216, TSLIG3B, RSF1, TMEM165, ZFP2, CYTH3, NCBP1, TMEM232, PLAA, TRIM23, ZNF326, SLC22A16, RAD52, ATP13A3, TP53INP2, SPRED2, PRPF40B,
CELSR1, SPSB2, TMEM126B, MPC1, DDX1, RAPGEF6, BIN3, CIBAR1, EIF4E2, TRAK1, KHDC4, CACNA2D4, ARHGEF19, IKBKG, MSL2, RUVBL1, ZCWPW1, BTBD8, FRRS1L, NEUROD6, ZNF665, IMPA1, SH3GL1, SKIC8, MTHFD1,
EPG5, TLK1, GGA3, FMO3, METAP1, MSRB3, INPP4A, POU3F4, ATP6AP2, HSD17B7, FOXK2, NUDT19, ADAMTS17, GOLPH3, ZFC3H1, SNAP23, ISCA2, EMC7, NAT8B, CACNB4, ZBTB35, DIS3L, SMAD4, TFF3, RAPGEF2,
FSIP2, MRS2, ARHGEF37, ENO1, TTC19, TRIM36, CDK16, EGR2, C11orf87, SLC75A1, ZNF296, WARS1, ILRUN, SCYL2, HCFC1R1, KRT222, SEMA7A, CPEB1, GLS2, FBXO42, MRPS25, C4orf17, AP1G2, CCDC66, SCRT1,
MITF, POLG, PSMD5, PITRM1, TMEM132C, NKIRAS1, RARB, VCPIP1, PDHX, ENY2, CALN1, SMG8, ZUP1, TMPRSS15, PPM1B, UBE2E1, ABCA7, CAPN1, CPEB3, ACVR1, PYGO2, LATS2, AKNAD1, CHST14, PPP1R3D,
PPP2R2A, PSME4, GNG13, CEP126, CLEC16A, PORCN, FRMPD4, TLK2, STRIP2, ZNF292, PEBP1, PCDHB8, UNC93A, NDUFC1, MICU3, JHY, GLT1D1, GALNT9, TPGS2, ZDHHC14, LPCAT4, SERF2, WNT5B, PCM1, DEPDC5,
PALM2AKAP2, CASP16P, HSD17B1, OGFRL1, ATP5MJ, TBC1D9, FAM8A1, FBXO34, MRPL3, RIMS1, KIF21B, ORC2, TSC22D2, ABCG1, MGAT5, FBXO27, CLDN14, NPLOC4, DCAF5, SPEG, ERICH3, ATP1A1, FBXW8, TMBIM4, DDA1,
DCAF6, STRBP, STX8, HDX, RTF2, WTAP, MBTPS2, KIAA1217, MYBPHL, ATXN7L3, SCN8A, CEL, CCDC169-SOHLH2, IFFO1, PIGW, PDCL, TEX30, ORAI2, PTPRC, CLEC4D, SHROOM2, MOB4, PEX13, ADGRL1, DDX19A,
ELAC2, FARSA, ACAT2, CLTC, MAPK8, PAXBP1, BRD7, DNAJB14, TUFM, PATJ, PTPN7, CCNE1, ARL4D, KAZALD1, SLC35E2B, TMEM44, MIX23, SYT12, RCOR1, CBX6, TFDP2, KDM7A, ABCB8, CAMK1D, NRCAM,
QRSL1, CERK, NCBP2, PPP4R2, SHC4, RALGPS1, UBE2D1, PDZD7, CLEC5A, PDS5A, MEGF9, APBB2, CHLSN, PPP1R2, CLTB, ZMAT3, CCL3L3, PRDX2, ZFAT, TTC21B, TMEM170A, CCSER2, PRDM2, NR1H2, SIN3A,
PURG, INCENP, KANSL1L, RNF19B, PPM1H, EXOC6B, DESI2, DHPS, WDR64, BOD1L1, RASL10A, RHOT1, TRIM14, PKNOX2, DRC2, COL12A1, SEMA4A, MRPL49, TOMM22, CACNG7, YTHDF1, SNF8, WDR70, SUDS3, MSANTD4,
ZNF266, METTL4, AGPS, TATDN3, SLC4A7, AMN1, PLS1, CTTN, GAL3ST2, EHD3, HACE1, MRTFA, XRCC3, COIL, IQCK, PLEKHH2, CYB5R4, KYAT3, ARMC6, FBXO7, CEP128, SLC34A3, RBM15, SLC22A15, DSTN,
SLC22A23, NAALADL2, ZNF583, HAAO, ACP3, BBOF1, RMP64, EVI5, MLLT6, PSMC1, MARCHF11, TTC39B, BRF2, UBXN11, NOTCH1, PRRG1, ACBD5, SIPA1L3, BAP1, EAF1, RECQL4, WSB2, NABP1, FMO4, C9orf40,
HOXA6, CHM, ADAMTS15, CCNG2, ZFTA, SPATA25, FAM170A, PCDHAC2, HCCS, SLC25A44, ABHD6, KLHL12, SMG6, TMEM256, BIVM, DLG3, NXPH2, ACP1, CNOT11, RAB34, PCGF3, RANBP6, NOM1, GNPNAT1, PRRT3,
PPP2R3C, TWIST1, CDC42BPB, C18orf32, MAPK10, PABPC1, ZZZ3, ADAMTS3, RBAK, FOXRED2, MNAT1, ATP5MG, PNPT1, NEDD9, RIPOR3, VPS13A, GUCY1A2, GRSF1, ADRA1D, COL5A3, DIXDC1, POLL, ARL8B, CFAP20DC, C1orf216,
FBXL15, GRK2, GOT2, ZDHHC16, IL9R, HAPLN1, IPO7, TRPC3, NRIP3, OR7A17, WASF3, SYCP1, PCLO, DOK5, PRKDC, INTU, MVB12B, UCP3, PRR9, SOCS2, GSG1L, HECW2, ASB13, ZSWIM7, TRIM37,
AKAP7, LGI2, OLA1, GFOD1, RASSF5, ZNF175, BCAS3, MTCH2, NXPE3, GRAMD1B, KCNK4, FASTKD1, SERPINA9, COQ6, YDJC, BAG5, GLRX, RBFOX2, SALL4, PDCD2L, MYOM2, DGLUCY, UGT1A6, NDUFA10, YTHDC2,
EGLN1, FKBP8, ZFAND4, ZNF652, BACE1, CASC3, ZIK1, ZNF180, PREB, ZNF317, COQ10A, LRRFIP1, INPP5J, ANKS1A, PSMD13, BABAM1, MRPL34, KLF8, RBM44, KIAA2013, CNTRL, TRAPPC3L, EIF2S3, IER5, CCDC88A,
AMBP, NPHP4, ACOT4, FAM131B, SLC9D1, AP1M1, DYNC1LI2, FUT9, LRRC14, DHX36, OR52B4, SOAT1, MICU1, SYTL2, KIF1C, KATNB1, AMPH, CHRDL1, MEX3D, UGCG, TFPI2, CORO2B, INTS2, MUC5B, VAV2,
CCDC186, BMS1, TRAPPC8, RAD50, PCNX2, PARP1, BBS1, PDE12, NEB, RMDN3, NECAB3, SLC25A37, SEC23A, FZD10, CHMP2B, MAGEB5, PRDM5, EML1, SYNDIG1L, TRIM33, ABCG8, BMP1, IPO11, SLC6A2, HOXA2,
LIMS1, AKTIP, ATG9A, USP5, ASAH2, TMC7, DGKE, CCDC85B, CCND2, CD207, ACAD11, H1-0, AGBL4, TFIP11, ZBTB17, ATP5F1D, DHH, C9orf50, GPCPD1, SRM, LSM14B
